PMC1779567__F6
Homo sapiens, Harmonizome dataset PFOCR Pathway Figure Associations 2024

Functional dissection of signaling modules in human TReg cells (Pathway Figure Optical Character Recognition, )

Study: PMC1779567
Link: https://pfocr.wikipathways.org/figures/PMC1779567__F6.html
Set type: pathway
Association: protein-pathway associations extracted from figures in published literature
Measurement: association by literature curation

Genes (23):
APC, TP53INP1, TNFRSF10B, MDM2, SATB1, PIM1, IL7R, ID2, STAT6, PTTG1, FADD, MYC, TNFRSF18, FOXP3, LGALS3, FHIT, STAT4, GATA3, TCF7, TP53, LGALS1, TRAF1, S100A4
